Relations of Homo sapiens COPS7B in curated interaction databases, through Pathway Commons

COPS7B interacts with ANKRD39 (BioGRID) [PMID 33961781]; AP5S1 (BioGRID) [PMID 33961781]; APBB3 (IntAct/BioGRID) [PMID 28514442, 33961781]; APP (BioGRID) [PMID 21832049]; APPBP2 (IntAct/BioGRID) [PMID 28514442, 33961781]; ASB6 (BioGRID) [PMID 33961781]; ASPM (IntAct/BioGRID) [PMID 28514442, 33961781]; ATP5F1A (BioGRID) [PMID 35831314]; BAP1 (BioGRID) [PMID 35446349]; BASP1 (BioGRID) [PMID 35831314]; BEX5 (IntAct/BioGRID) [PMID 32296183]; BTBD1 (IntAct/BioGRID) [PMID 28514442, 33961781]; BTBD2 (BioGRID) [PMID 33961781]; BTRC (BioGRID) [PMID 27833851]; CCT5 (IntAct) [PMID 32814053]; CDK2AP1 (IntAct/BioGRID) [PMID 26496610]; CKMT1A (BioGRID) [PMID 24981860]; CKMT1B (BioGRID) [PMID 24981860]; COP1 (BioGRID) [PMID 19295130]; COPS2 (IntAct/DIP/BioGRID) [PMID 20399188, 22863883, 22939629, 26186194, 26344197, 27173435 and 6 more]; COPS3 (IntAct/DIP/BioGRID) [PMID 19295130, 20399188, 22939629, 24981860, 26186194, 27833851 and 4 more]; COPS4 (IntAct/DIP/BioGRID) [PMID 19295130, 20399188, 22863883, 22939629, 26344197, 27173435 and 5 more]; COPS5 (IntAct/DIP/BioGRID) [PMID 16624822, 18850735, 19295130, 19615732, 20399188, 21145461 and 11 more]; COPS6 (IntAct/DIP/BioGRID) [PMID 19295130, 19615732, 20399188, 21145461, 22863883, 26186194 and 7 more]; COPS7A (IntAct/DIP/BioGRID) [PMID 20399188, 22863883, 28514442, 33961781, 35831314].
COPS7B interacts with COPS8 (IntAct/DIP/BioGRID) [PMID 9707402, 20399188, 26344197, 27173435, 27833851, 28514442 and 2 more]; COPS9 (BioGRID) [PMID 33961781]; CPSF4 (BioGRID) [PMID 33961781]; CRBN (BioGRID) [PMID 24292625]; CT45A5 (BioGRID) [PMID 33961781]; CUL1 (IntAct/BioGRID) [PMID 21145461, 27833851, 29103612]; CUL2 (IntAct/BioGRID) [PMID 21145461, 33961781]; CUL3 (IntAct/BioGRID) [PMID 21145461, 27833851, 28514442, 33961781, 34591642, 35563538]; CUL4A (IntAct/BioGRID) [PMID 16964240, 17079684, 18606781, 19295130, 21145461, 28514442 and 2 more]; CUL4B (IntAct/BioGRID) [PMID 21145461, 24981860, 28514442, 31973889, 33961781]; CUL5 (IntAct/BioGRID) [PMID 21145461, 31253590, 33961781]; DCAF1 (BioGRID) [PMID 18606781, 33355139, 35831314]; DCAF11 (IntAct/BioGRID) [PMID 27173435, 28514442, 33961781]; DCAF4 (IntAct/BioGRID) [PMID 28514442, 33961781]; DCAF4L2 (BioGRID) [PMID 27158335]; DCUN1D1 (IntAct/BioGRID) [PMID 21145461, 30587576]; DDA1 (BioGRID) [PMID 19295130]; DDB1 (BioGRID) [PMID 16949367, 16964240, 35271311]; DDB2 (IntAct/BioGRID) [PMID 26186194, 28514442, 33961781]; DENR (IntAct/BioGRID) [PMID 28514442, 33961781]; DET1 (IntAct/BioGRID) [PMID 28514442, 33961781, 37689310]; DIABLO (BioGRID) [PMID 35941108]; DLD (IntAct/BioGRID) [PMID 29128334]; DOCK7 (BioGRID) [PMID 35831314]; DPF2 (BioGRID) [PMID 28533407].
COPS7B interacts with DST (IntAct/BioGRID) [PMID 28514442, 33961781]; DYNLL1 (BioGRID) [PMID 35831314]; EIF3E (HPRD) [PMID 12220626]; ELAVL1 (BioGRID) [PMID 19322201]; ELOB (BioGRID) [PMID 31253590]; EPB41L2 (BioGRID) [PMID 35831314]; ERCC8 (BioGRID) [PMID 29531219, 34581821, 37689310]; ERP44 (IntAct/BioGRID) [PMID 26496610]; EWSR1 (BioGRID) [PMID 24999758]; FAM98A (IntAct/BioGRID) [PMID 28514442]; FBXO11 (BioGRID) [PMID 33961781]; FBXO17 (IntAct/BioGRID) [PMID 26186194, 28514442, 33961781]; FBXO42 (BioGRID) [PMID 36129980]; FBXO6 (BioGRID) [PMID 22268729, 33961781]; FBXO7 (IntAct/BioGRID) [PMID 28514442, 33961781]; FBXW4 (BioGRID) [PMID 23658844]; FEM1B (IntAct/BioGRID) [PMID 28514442, 33961781]; GGACT (BioGRID) [PMID 33961781]; GPS1 (IntAct/DIP/BioGRID) [PMID 20399188, 22414063, 22939629, 27833851, 28514442, 32034103 and 2 more]; GRB2 (BioGRID) [PMID 35831314]; H2AC20 (BioGRID) [PMID 24981860]; HECTD3 (IntAct/BioGRID) [PMID 28514442, 33961781]; HEXIM1 (BioGRID) [PMID 22863883]; HNF4A (BIND) [PMID 14988562]; HOGA1 (BioGRID) [PMID 33961781].
COPS7B interacts with HSP90AB1 (BioGRID) [PMID 35831314]; HSPA12A (BioGRID) [PMID 33961781]; HSPA5 (BioGRID) [PMID 35831314]; HSPA6 (BioGRID) [PMID 35831314]; HSPB1 (IntAct) [PMID 32814053]; HTT (BioGRID) [PMID 25959826]; JUNB (IntAct/BioGRID) [PMID 28514442, 33961781]; KLHDC3 (BioGRID) [PMID 33961781]; KLHL10 (IntAct/BioGRID) [PMID 28514442, 33961781]; KNSTRN (IntAct/BioGRID) [PMID 28514442, 33961781]; KRAS (IntAct/BioGRID) [PMID 26496610]; LRR1 (BioGRID) [PMID 19295130]; MAP3K7 (BioGRID) [PMID 24981860]; MAPT (IntAct) [PMID 35063084]; MIF (BioGRID) [PMID 24981860]; MYH7B (IntAct/BioGRID) [PMID 26496610]; MYH9 (BioGRID) [PMID 35831314]; NCKIPSD (BioGRID) [PMID 35831314]; NEDD8 (IntAct/BioGRID) [PMID 21145461]; NHERF2 (BioGRID) [PMID 33961781]; NMI (IntAct/BioGRID) [PMID 25416956, 32296183]; PCMT1 (IntAct/BioGRID) [PMID 28514442, 33961781]; PHIP (BioGRID) [PMID 29089422]; PLCG1 (BioGRID) [PMID 35831314]; PMF1 (HPRD) [PMID 12020345].
COPS7B interacts with PPIA (IntAct/BioGRID) [PMID 26496610]; PRMT1 (BioGRID) [PMID 22863883]; RAB40A (BioGRID) [PMID 33961781]; RBX1 (BioGRID) [PMID 30349055]; RECQL4 (BioGRID) [PMID 29229926]; RHOBTB1 (BioGRID) [PMID 31871319, 33961781]; RIGI (BioGRID) [PMID 32513696]; RNF7 (BioGRID) [PMID 33961781]; SKP1 (BioGRID) [PMID 33961781]; SPAG5 (IntAct/BioGRID) [PMID 28514442, 33961781]; STK11 (IntAct/BioGRID) [PMID 34591612]; SUN2 (IntAct/BioGRID) [PMID 28514442, 33961781]; SYCE3 (IntAct/BioGRID) [PMID 28514442, 33961781]; SYT2 (BioGRID) [PMID 33961781]; TENT5C (BioGRID) [PMID 32963011]; TRIM67 (BioGRID) [PMID 36215168]; TULP3 (BioGRID) [PMID 33187986]; UBB (IntAct/BioGRID) [PMID 28514442, 33961781]; UBE2M (IntAct/BioGRID) [PMID 28514442, 28581483, 33961781]; UBE3A (IntAct/BioGRID) [PMID 28514442, 33961781]; USP15 (BioGRID) [PMID 27833851]; USP24 (BioGRID) [PMID 22863883]; VIRMA (BioGRID) [PMID 29507755]; WDR6 (BioGRID) [PMID 35831314]; WDR70 (BioGRID) [PMID 35831314].
COPS7B interacts with WDTC1 (BioGRID) [PMID 37689310]; YWHAZ (IntAct/BioGRID) [PMID 26496610]; ZRANB1 (BioGRID) [PMID 35944360]; ZZEF1 (IntAct/BioGRID) [PMID 28514442, 33961781].
COPS7B is affected by zinc(2+) (IntAct) [PMID 14681455].
COPS7B is in a complex with COPS2 (IntAct) [PMID 14681455]; COPS3 (IntAct) [PMID 14681455]; COPS4 (IntAct) [PMID 14681455]; COPS5 (IntAct) [PMID 14681455]; COPS6 (IntAct) [PMID 14681455]; COPS8 (IntAct) [PMID 14681455]; GPS1 (IntAct) [PMID 14681455].